microRNA set: polydeoxyribonucleotide 5'-hydroxyl-kinase activity (GO:0046404)
Species: Homo sapiens
Database: miEAA, GO Annotations indirect mature

microRNAs (21):
- hsa-miR-100-5p
- hsa-miR-1183
- hsa-miR-130b-5p
- hsa-miR-183-3p
- hsa-miR-192-5p
- hsa-miR-200b-3p
- hsa-miR-200c-3p
- hsa-miR-26b-5p
- hsa-miR-30a-5p
- hsa-miR-30b-5p
- hsa-miR-30c-5p
- hsa-miR-30d-5p
- hsa-miR-30e-5p
- hsa-miR-429
- hsa-miR-4452
- hsa-miR-4753-3p
- hsa-miR-4768-5p
- hsa-miR-6809-3p
- hsa-miR-6833-3p
- hsa-miR-8084
- hsa-miR-99a-5p
